Head And Neck Squamous Cell, Head, Head And Neck Squamous Cell Carcinoma
Homo sapiens, CellMarker 2.0

Papers: A predominant enhancer co-amplified with the SOX3 oncogene is necessary and sufficient for its expression in squamous cancer. Nature communications 2021 (PMID 34880227)
Tissue: Head
Condition: Head And Neck Squamous Cell Carcinoma

Marker genes (1):
- SOX2 (SRY-box transcription factor 2): review (PMID 34880227)
